Organism: Gallus gallus
Source: Gene Ontology annotations
Aspect: biological process
Evidence codes: IEA electronic annotation

Genes annotated directly (2):
- KLF7 (Kruppel like factor 7): involved in, IEA
- POU4F2 (POU class 4 homeobox 2): involved in, IEA

GO term: negative regulation of adipose tissue development
Any process that stops, prevents or reduces the frequency, rate or extent of adipose tissue development.
Identifier: GO:1904178
Synonyms: down regulation of adipose tissue development; down-regulation of adipose tissue development; downregulation of adipose tissue development
Parent terms: is a negative regulation of developmental process; is a negative regulation of multicellular organismal process; is a regulation of adipose tissue development
Regulates: negatively regulates adipose tissue development
